Organism: Mus musculus
Source: Rat Genome Database disease ontology annotations
Evidence codes: IEP expression pattern; IGI genetic interaction; IMP mutant phenotype; ISO sequence orthology

Genes annotated directly (15):
- Ripk3 (receptor-interacting serine-threonine kinase 3): treatment, IEP PMID:25445964
- Il15 (interleukin 15): IMP PMID:18390740
- Nod2 (nucleotide-binding oligomerization domain containing 2): IMP PMID:20493961
- Sftpb (surfactant associated protein B): ameliorates, ISO PMID:20007532
- Il10 (interleukin 10): IEP PMID:22940620
- Il33 (interleukin 33): IEP PMID:28401938
- Prkn (parkin RBR E3 ubiquitin protein ligase): IEP PMID:28663335
- Ifnar1 (interferon (alpha and beta) receptor 1): susceptibility, IMP PMID:19603548
- Cftr (CF transmembrane conductance regulator): IMP PMID:28289144
- Csf3 (colony stimulating factor 3 (granulocyte)): treatment, ISO PMID:10228098
- Il1b (interleukin 1 beta): IGI PMID:20065029
- Ptpn11 (protein tyrosine phosphatase, non-receptor type 11): IEP PMID:31782850 | severity, IMP PMID:31782850
- Akt1 (Akt serine/threonine kinase 1): treatment, IMP PMID:23613163
- Fn1 (fibronectin 1): ISO PMID:12065530
- Cd86 (CD86 antigen): IEP PMID:20949109

Disease: Staphylococcal Pneumonia
Pneumonia caused by infections with bacteria of the genus STAPHYLOCOCCUS, usually with STAPHYLOCOCCUS AUREUS.
Identifier: DOID:9001049
Synonyms: Staphylococcal Pneumonias; Staphylococcus Aureus Pneumonia; Staphylococcus Aureus Pneumonias
Parent terms: is a bacterial pneumonia; is a Staphylococcal Infections
